Gene set: WP_GLP_1_FROM_INTESTINE_AND_PANCREAS_AND_ROLE_IN_GLUCOSE_HOMEOSTASIS
Species: Homo sapiens
Database: MSigDB 2026.2.Hs, WikiPathways
Description: GLP 1 from intestine and pancreas and role in glucose homeostasis
Exact source: WP5452

Members (6):
GCG GLP1R INS PCSK1 PCSK2 SLC2A1
